# RecQ family helicase-topoisomerase III complex (GO:0031422)

Organism: Mus musculus
Source: miEAA, GO Annotations indirect mature

microRNAs (45):
mmu-miR-10a-5p, mmu-miR-10b-5p, mmu-miR-1195, mmu-miR-1199-5p, mmu-miR-129-1-3p, mmu-miR-129-2-3p, mmu-miR-136-5p, mmu-miR-151-3p, mmu-miR-1896, mmu-miR-298-5p, mmu-miR-3064-5p, mmu-miR-3065-5p, mmu-miR-3082-5p, mmu-miR-3084-3p, mmu-miR-3085-3p, mmu-miR-3089-5p, mmu-miR-3097-3p, mmu-miR-3102-5p, mmu-miR-3109-3p, mmu-miR-3110-5p, mmu-miR-329-3p, mmu-miR-339-5p, mmu-miR-342-3p, mmu-miR-3473d, mmu-miR-362-3p,
mmu-miR-377-3p, mmu-miR-3961, mmu-miR-466f-3p, mmu-miR-466q, mmu-miR-467f, mmu-miR-5101, mmu-miR-5113, mmu-miR-5125, mmu-miR-5135, mmu-miR-544-5p, mmu-miR-546, mmu-miR-5617-5p, mmu-miR-6380, mmu-miR-665-3p, mmu-miR-669c-3p, mmu-miR-674-5p, mmu-miR-706, mmu-miR-709, mmu-miR-717, mmu-miR-876-5p
